Organism: Homo sapiens
Source: Enrichr library BioPlex 2017
Set type: proteins that physically interact with the named protein or belong to its complex
Resource: http://bioplex.hms.harvard.edu/

Genes (10):
- BIN3 (bridging integrator 3)
- BSG (basigin (Ok blood group))
- CD274 (CD274 molecule)
- COG3 (component of oligomeric golgi complex 3)
- COG5 (component of oligomeric golgi complex 5)
- COG6 (component of oligomeric golgi complex 6)
- COMMD8 (COMM domain containing 8)
- OPRM1 (opioid receptor mu 1)
- PARP16 (poly(ADP-ribose) polymerase family member 16)
- SCN2B (sodium voltage-gated channel beta subunit 2)

Gene set: COG1
